3-Acetoacetyl-CoA (HMDB01484)
Homo sapiens, Enrichr library HMDB Metabolites

Set type: enzymes and proteins linked to a metabolite
Resource: http://www.hmdb.ca/downloads

Genes (13):
AACS, ACAA2, ACAT1, ACAT2, EHHADH, HADH, HADHB, HMGCS1, HMGCS2, HSD17B10, HSD17B4, OXCT1, OXCT2
